Organism: Homo sapiens
Source: MSigDB 2026.2.Hs, Human Phenotype Ontology

Members (23):
- ACTN1 (actinin alpha 1)
- ANO6 (anoctamin 6)
- F10 (coagulation factor X)
- F13A1 (coagulation factor XIII A chain)
- F13B (coagulation factor XIII B chain)
- F5 (coagulation factor V)
- F7 (coagulation factor VII)
- F8 (coagulation factor VIII)
- GFI1B (growth factor independent 1B transcriptional repressor)
- GP1BA (glycoprotein Ib platelet subunit alpha)
- GP1BB (glycoprotein Ib platelet subunit beta)
- GP9 (glycoprotein IX platelet)
- ITGA2B (integrin subunit alpha 2b)
- ITGB3 (integrin subunit beta 3)
- LMAN1 (lectin, mannose binding 1)
- MCFD2 (multiple coagulation factor deficiency 2, ER cargo receptor complex subunit)
- P2RY12 (purinergic receptor P2Y12)
- SERPINE1 (serpin family E member 1)
- TPM4 (tropomyosin 4)
- TRPM7 (transient receptor potential cation channel subfamily M member 7)
- TUBA8 (tubulin alpha 8)
- TUBB1 (tubulin beta 1 class VI)
- VWF (von Willebrand factor)

Gene set: HP_PROLONGED_BLEEDING_AFTER_SURGERY
Prolonged bleeding after surgery. Bleeding that persists longer than the normal time following a surgical procedure. [https://orcid.org/0000-0002-0736-9199]
Exact source: HP:0004846
